primary pigmented nodular adrenocortical disease
Danio rerio, Alliance of Genome Resources disease annotations

An adrenal cortex disease characterized by small to normal sized adrenal glands containing multiple small cortical pigmented nodules.

Identifier: DOID:0060280
Synonyms: PPNAD
Parent terms: is a adrenal cortex disease
Child terms with annotated genes: primary pigmented nodular adrenocortical disease 1 (2); primary pigmented nodular adrenocortical disease 2 (2); primary pigmented nodular adrenocortical disease 3 (1); primary pigmented nodular adrenocortical disease 4 (2)
Evidence codes: IEA electronic annotation

Associated genes (2):
- prkar1ab (protein kinase, cAMP-dependent, regulatory, type I, alpha (tissue specific extinguisher 1) b): implicated via orthology, IEA based on Prkar1a (Mmu)
- prkar1aa (protein kinase, cAMP-dependent, regulatory, type I, alpha (tissue specific extinguisher 1) a): implicated via orthology, IEA based on Prkar1a (Mmu)

Further genes annotated to more specific terms (5):
prkacab pde11al pde8b prkacaa pde11a
